establishment of protein localization to endoplasmic reticulum
Homo sapiens, miEAA, miRPathDB GO Biological process mature

microRNAs (23):
hsa-miR-186-5p hsa-miR-1180-3p hsa-miR-324-3p hsa-miR-31-5p hsa-miR-652-3p hsa-miR-22-3p hsa-miR-25-3p hsa-miR-99a-5p hsa-miR-18a-3p hsa-miR-615-3p hsa-miR-92b-3p hsa-miR-100-5p hsa-miR-125b-5p hsa-miR-484 hsa-miR-423-3p hsa-miR-4477a hsa-miR-331-3p hsa-miR-15b-5p hsa-miR-744-5p hsa-miR-92a-3p hsa-miR-1260b hsa-miR-16-5p hsa-miR-766-3p
